metallopeptidase
Homo sapiens, Harmonizome dataset GeneRIF Biological Term Annotations

Set type: biological term
Association: gene-biological term associations from literature-supported statements describing functions of genes
Measurement: association by literature curation

Genes (31):
- ACE2 (angiotensin converting enzyme 2)
- ADAM17 (ADAM metallopeptidase domain 17)
- ADAMTS18 (ADAM metallopeptidase with thrombospondin type 1 motif 18)
- ADAMTS4 (ADAM metallopeptidase with thrombospondin type 1 motif 4)
- ADAMTS6 (ADAM metallopeptidase with thrombospondin type 1 motif 6)
- BMP2 (bone morphogenetic protein 2)
- CEBPB (CCAAT enhancer binding protein beta)
- COL5A1 (collagen type V alpha 1 chain)
- CRP (C-reactive protein)
- FDFT1 (farnesyl-diphosphate farnesyltransferase 1)
- FGF2 (fibroblast growth factor 2)
- KDR (kinase insert domain receptor)
- MIR152 (microRNA 152)
- MIR200B (microRNA 200b)
- MMP1 (matrix metallopeptidase 1)
- MMP2 (matrix metallopeptidase 2)
- MMP20 (matrix metallopeptidase 20)
- MMP3 (matrix metallopeptidase 3)
- MMP7 (matrix metallopeptidase 7)
- MMP9 (matrix metallopeptidase 9)
- PITRM1 (pitrilysin metallopeptidase 1)
- PLAU (plasminogen activator, urokinase)
- PPIA (peptidylprolyl isomerase A)
- PPM1D (protein phosphatase, Mg2+/Mn2+ dependent 1D)
- TIMP1 (TIMP metallopeptidase inhibitor 1)
- TIMP2 (TIMP metallopeptidase inhibitor 2)
- TIMP3 (TIMP metallopeptidase inhibitor 3)
- TIMP4 (TIMP metallopeptidase inhibitor 4)
- TNF (tumor necrosis factor)
- TP63 (tumor protein p63)
- ZNF267 (zinc finger protein 267)
